# phospholipid scramblase activity

Organism: Saccharomyces cerevisiae S288C
Source: Gene Ontology annotations
Aspect: molecular function
Evidence codes: IBA biological aspect of ancestor; IDA direct assay; IEA electronic annotation

Catalysis of the movement of phospholipids from one membrane bilayer leaflet to the other, by an ATP-independent mechanism.

Genes annotated directly (5):
- AIM25 (Aim25p): enables, IEA; IBA
- ANY1 (Any1p): enables, IDA (part of multivesicular body assembly; part of phospholipid translocation; occurs in early endosome) PMID:40047640
- ATG9 (autophagy protein ATG9): enables, IDA (has input 1-phosphatidyl-1D-myo-inositol 3-phosphate(3-); part of phospholipid translocation; part of autophagosome assembly; has input 1,2-diacyl-sn-glycero-3-phosphocholine; part of phospholipid translocation) PMID:33106658; IDA (part of autophagosome assembly; part of phospholipid translocation) PMID:33106658; IBA
- IST2 (Ist2p): enables, IDA PMID:40866577; IDA (part of lipid homeostasis; occurs in endoplasmic reticulum-plasma membrane contact site) PMID:41474610; IBA
- POR1 (porin POR1): enables, IDA (part of phospholipid translocation; occurs in mitochondrial outer membrane) PMID:38065946

Identifier: GO:0017128
Parent terms: is a intramembrane lipid carrier activity
